GO term: neuropilin binding
Species: Bos taurus
Database: Gene Ontology annotations
Description: Binding to a member of the neuropilin family.
Identifier: GO:0038191
Synonyms: neuropilin-binding; Nrp binding
Parent terms: is a signaling receptor binding
Aspect: molecular function
Evidence codes: IBA biological aspect of ancestor; IEA electronic annotation

Genes annotated directly (2):
- ABL1 (ABL proto-oncogene 1, non-receptor tyrosine kinase): enables, IEA
- TAOK2 (TAO kinase 2): enables, IEA

Genes annotated directly: enables, IBA (8):
- SEMA3A (semaphorin 3A)
- SEMA3B (semaphorin 3B)
- SEMA3C (semaphorin 3C)
- SEMA3E (semaphorin 3E)
- SEMA3G (semaphorin 3G)
- SEMA4A (semaphorin 4A)
- SEMA4B (semaphorin 4B)
- SEMA4D (semaphorin 4D)
